# bowel dysfunction

Organism: Danio rerio
Source: Alliance of Genome Resources disease annotations
Evidence codes: IEA electronic annotation

Associated genes (5):
- gdnfb (glial cell derived neurotrophic factor b): marker via orthology, IEA based on Gdnf (Rno)
- kitlga (kit ligand a): marker via orthology, IEA based on Kitlg (Rno)
- kitlgb (kit ligand b): marker via orthology, IEA based on Kitlg (Rno)
- gdnfa (glial cell derived neurotrophic factor a): marker via orthology, IEA based on Gdnf (Rno)
- kita (KIT proto-oncogene, receptor tyrosine kinase a): marker via orthology, IEA based on Kit (Rno)

Further genes annotated to more specific terms (3):
- caska (calcium/calmodulin dependent serine protein kinase a)
- caskb (calcium/calmodulin dependent serine protein kinase b)
- med12 (mediator complex subunit 12)

Identifier: DOID:9779
Parent terms: is a intestinal disease
Child terms with annotated genes: Constipation (3)
